decreased cellular iron level
Schizosaccharomyces pombe, PomBase single-locus phenotype annotations

A cell phenotype observed in the vegetative growth phase of the life cycle in which the amount of iron ion measured in a cell is lower than normal.

Identifier: FYPO:0006889
Synonyms: decreased cellular iron ion level; decreased cellular iron level during vegetative growth; reduced cellular iron level
Parent terms: is a decreased level of substance in cell during vegetative growth

Genes whose perturbation gives this phenotype (1):
- pcl1 (Fe(2+) transporter Pcl1): pcl1delta (deletion, Substance quantification) PMID:19915076
